# regulation of odontogenesis

Organism: Danio rerio
Source: FishEnrichr library Phenotype GeneRIF Predicted zscore
Set type: genes predicted for the term from their co-expression with genes already linked to it

Genes (105):
- abcc6a (ATP binding cassette subfamily C member 6a)
- ajuba (ajuba LIM protein)
- akap12b (A-kinase anchoring protein 12b)
- alcamb (activated leukocyte cell adhesion molecule b)
- apela (apelin receptor early endogenous ligand)
- arf1 (ARF GTPase 1)
- arf5 (ADP-ribosylation factor 5)
- asb11 (ankyrin repeat and SOCS box containing 11)
- bmp2a (bone morphogenetic protein 2a)
- bmp2b (bone morphogenetic protein 2b)
- bmp7a (bone morphogenetic protein 7a)
- bmper (BMP binding endothelial regulator)
- bms1 (BMS1 ribosome biogenesis factor)
- brd2a (bromodomain containing 2a)
- ccnd1 (cyclin D1)
- cdc25b (cell division cycle 25B)
- cdc6 (cell division cycle 6 homolog (S. cerevisiae))
- cdt1 (chromatin licensing and DNA replication factor 1)
- cdx4 (caudal type homeobox 4)
- col10a1a (collagen, type X, alpha 1a)
- crabp2b (cellular retinoic acid binding protein 2, b)
- ctcf (CCCTC-binding factor (zinc finger protein))
- cyp26a1 (cytochrome P450 family 26 subfamily A member 1)
- ddx39ab (DExD-box helicase 39Ab)
- dhx16 (DEAH-box helicase 16)
- dkc1 (dyskerin pseudouridine synthase 1)
- dld (deltaD)
- dlx3b (distal-less homeobox 3b)
- dvl2 (dishevelled segment polarity protein 2)
- elavl1a (ELAV like RNA binding protein 1a)
- entpd5a (ectonucleoside triphosphate diphosphohydrolase 5a)
- esco2 (establishment of sister chromatid cohesion N-acetyltransferase 2)
- etv4 (ETS variant transcription factor 4)
- etv5b (ETS variant transcription factor 5b)
- eve1 (even-skipped-like1)
- ezh2 (enhancer of zeste 2 polycomb repressive complex 2 subunit)
- fbl (fibrillarin rRNA 2'-O-methyltransferase)
- fgfr1a (fibroblast growth factor receptor 1a)
- foxa3 (forkhead box A3)
- foxi1 (forkhead box i1)
- fzd7a (frizzled class receptor 7a)
- fzd7b (frizzled class receptor 7b)
- fzd8a (frizzled class receptor 8a)
- gar1 (GAR1 ribonucleoprotein)
- gpc4 (glypican 4)
- gsc (goosecoid)
- gspt1l (G1 to S phase transition 1, like)
- hcfc1a (host cell factor C1a)
- hdac1 (histone deacetylase 1)
- her1 (hairy-related 1)
- her7 (hairy and enhancer of split related-7)
- hes6 (hes family bHLH transcription factor 6)
- hspb1 (heat shock protein family B (small) member 1)
- id1 (inhibitor of DNA binding 1, HLH protein)
- ifitm5 (interferon induced transmembrane protein 5)
- ihhb (Indian hedgehog signaling molecule b)
- ism1 (isthmin 1)
- kri1 (KRI1 homolog)
- lft1 (lefty1)
- mapk14a (mitogen-activated protein kinase 14a)
- mespbb (mesoderm posterior bb)
- metap2b (methionyl aminopeptidase 2b)
- mgp (matrix Gla protein)
- mych (myelocytomatosis oncogene homolog)
- ncaph (non-SMC condensin I complex, subunit H)
- net1 (neuroepithelial cell transforming 1)
- nipblb (NIPBL cohesin loading factor b)
- nog1 (noggin 1)
- nop10 (NOP10 ribonucleoprotein homolog (yeast))
- nucleolin (nucleolin multifunctional protein)
- pnn (pinin, desmosome associated protein)
- pou5f3 (POU domain, class 5, transcription factor 3)
- rac1a (Rac family small GTPase 1a)
- rarab (retinoic acid receptor, alpha b)
- rasl11b (RAS-like, family 11, member B)
- rbmx (RNA binding motif protein X-linked)
- ror2 (receptor tyrosine kinase-like orphan receptor 2)
- ryk (receptor like tyrosine kinase)
- sae1 (SUMO1 activating enzyme subunit 1)
- sall4 (spalt-like transcription factor 4)
- sfrp1a (secreted frizzled-related protein 1a)
- shhb (sonic hedgehog signaling molecule b)
- slc43a1a (solute carrier family 43 member 1a)
- smarca4a (SWI/SNF related BAF chromatin remodeling complex subunit ATPase 4a)
- smo (smoothened, frizzled class receptor)
- snai1a (snail family zinc finger 1a)
- snu13b (SNU13 homolog, small nuclear ribonucleoprotein b (U4/U6.U5))
- snw1 (SNW domain containing 1)
- sox3 (SRY-box transcription factor 3)
- sparc (secreted protein, acidic, cysteine-rich (osteonectin))
- ssrp1a (structure specific recognition protein 1a)
- stm (starmaker)
- tbx16 (T-box transcription factor 16)
- tbxta (T-box transcription factor Ta)
- tdgf1 (teratocarcinoma-derived growth factor 1)
- tfap2c (transcription factor AP-2 gamma (activating enhancer binding protein 2 gamma))
- tp53 (tumor protein p53)
- tp63 (tumor protein p63)
- vangl2 (VANGL planar cell polarity protein 2)
- vgll4l (vestigial like 4 like)
- vox (ventral homeobox)
- vrtn (vertebrae development associated)
- wls (Wnt ligand secretion mediator)
- wnt5b (wingless-type MMTV integration site family, member 5b)
- yap1 (Yes1 associated transcriptional regulator)
